Organism: Homo sapiens
Source: Alliance of Genome Resources disease annotations
Evidence codes: IAGP association of genotype and phenotype

Associated genes (1):
- GABRA5 (gamma-aminobutyric acid type A receptor subunit alpha5): implicated, IAGP

Disease: developmental and epileptic encephalopathy 79
A developmental and epileptic encephalopathy characterized by onset in the first months of life of refractory seizures, severely impaired psychomotor development, hypomyelination, cerebral atrophy, and thinning of the corpus callosum that has material basis in heterozygous mutation in the GABRA5 gene on chromosome 15q12.
Identifier: DOID:0112215
Synonyms: DEE79; early infantile epileptic encephalopathy 79; EIEE79; GABRA5-RELATED CONDITION
Parent terms: is a early infantile epileptic encephalopathy; is a autosomal dominant disease; is a developmental and epileptic encephalopathy
